RAB42
Homo sapiens, miEAA, miRTarBase mature

microRNAs (48):
hsa-miR-106a-5p, hsa-miR-106b-5p, hsa-miR-1199-5p, hsa-miR-1225-3p, hsa-miR-1233-3p, hsa-miR-17-5p, hsa-miR-20a-5p, hsa-miR-20b-5p, hsa-miR-2115-3p, hsa-miR-302a-3p, hsa-miR-302b-3p, hsa-miR-302c-3p, hsa-miR-302d-3p, hsa-miR-302e, hsa-miR-3116, hsa-miR-3187-3p, hsa-miR-3190-5p, hsa-miR-372-3p, hsa-miR-373-3p, hsa-miR-4264, hsa-miR-4302, hsa-miR-4303, hsa-miR-4438, hsa-miR-4529-5p, hsa-miR-4731-5p,
hsa-miR-4797-3p, hsa-miR-5089-5p, hsa-miR-512-3p, hsa-miR-519d-3p, hsa-miR-520a-3p, hsa-miR-520b-3p, hsa-miR-520c-3p, hsa-miR-520d-3p, hsa-miR-520e-3p, hsa-miR-526b-3p, hsa-miR-5589-5p, hsa-miR-589-3p, hsa-miR-619-5p, hsa-miR-6504-3p, hsa-miR-6506-5p, hsa-miR-661, hsa-miR-6733-3p, hsa-miR-6751-3p, hsa-miR-6807-5p, hsa-miR-6840-3p, hsa-miR-6872-3p, hsa-miR-7151-3p, hsa-miR-93-5p
